GOMF_TELOMERIC_REPEAT_DNA_BINDING
Mus musculus, MSigDB 2026.2.Mm, GO molecular function

telomeric repeat DNA binding

Exact source: GO:0042162

Members (38):
- Acd (adrenocortical dysplasia)
- Apex1 (apurinic/apyrimidinic endonuclease 1)
- Blm (Bloom syndrome, RecQ like helicase)
- Ctc1 (CTS telomere maintenance complex component 1)
- Hmbox1 (homeobox containing 1)
- Hnrnpa1 (heterogeneous nuclear ribonucleoprotein A1)
- Hnrnpa2b1 (heterogeneous nuclear ribonucleoprotein A2/B1)
- Hnrnpd (heterogeneous nuclear ribonucleoprotein D)
- Nabp2 (nucleic acid binding protein 2)
- Ncl
- Pif1 (PIF1 5'-to-3' DNA helicase)
- Pot1a (protection of telomeres 1A)
- Pot1b (protection of telomeres 1B)
- Pura (purine rich element binding protein A)
- Purb (purine rich element binding protein B)
- Rad50 (RAD50 double strand break repair protein)
- Rpa1 (replication protein A1)
- Rpa2 (replication protein A2)
- Smg1 (SMG1 nonsense mediated mRNA decay associated PI3K related kinase)
- Smg5 (SMG5 nonsense mediated mRNA decay factor)
- Smg6 (SMG6 nonsense mediated mRNA decay factor)
- Smg7 (SMG7 nonsense mediated mRNA decay factor)
- Stn1 (STN1, CST complex subunit)
- Telo2 (telomere maintenance 2)
- Ten1 (TEN1 telomerase capping complex subunit)
- Terf1 (telomeric repeat binding factor 1)
- Terf2 (telomeric repeat binding factor 2)
- Terf2ip (telomeric repeat binding factor 2, interacting protein)
- Tinf2 (Terf1 (TRF1)-interacting nuclear factor 2)
- Trp53bp1 (transformation related protein 53 binding protein 1)
- Upf1 (UPF1 RNA helicase and ATPase)
- Upf2 (UPF2 regulator of nonsense transcripts homolog (yeast))
- Upf3a (UPF3 regulator of nonsense transcripts homolog A (yeast))
- Wrn (Werner syndrome RecQ like helicase)
- Xrcc5 (X-ray repair complementing 5)
- Xrcc6 (X-ray repair cross complementing 6)
- Zbtb10 (zinc finger and BTB domain containing 10)
- Zbtb48 (zinc finger and BTB domain containing 48)
